Organism: Homo sapiens
Source: miEAA, miRPathDB GO Biological process mature

microRNAs (12):
hsa-miR-138-5p hsa-miR-143-3p hsa-miR-144-3p hsa-miR-17-3p hsa-miR-199a-3p hsa-miR-200b-3p hsa-miR-200c-3p hsa-miR-24-3p hsa-miR-29a-3p hsa-miR-29b-3p hsa-miR-429 hsa-miR-744-5p

microRNA set: negative regulation of endothelial cell apoptotic process
